FXYD6 (Homo sapiens): relations recorded in MSigDB transcription factor motif sets

FXYD6 has its expression controlled by ARNT; KLF12; LEF1; MAZ; MYC; RFX1.